# Hm syndrome

Organism: Homo sapiens
Source: Enrichr library Rare Diseases AutoRIF ARCHS4 Predictions
Set type: genes associated with a disease
Resource: https://amp.pharm.mssm.edu/geneshot/

Genes (200):
H6PD, PPP1R9B, ABCD1, CTDSP1, CTSZ, ZMIZ2, SMG5, MAP3K11, KHNYN, EHD1, HELZ2, USP19, C4A, PHRF1, GNB1, GPR107, ANAPC2, SNRNP70, IL13RA1, ORM2, AOX1, PC, SIRPA, SPSB1, TPCN1,
SRC, GAA, ATN1, CD81, SBF1, RUSF1, MAN2C1, LASP1, CDC42BPB, POR, TRAPPC10, SLC66A2, ARHGEF11, RALGDS, MAPKAPK2, PACSIN2, RAB35, ITIH4, SDF4, MST1, NDST1, IGF2R, ARAP1, SUPT6H, SLC38A10,
IQSEC1, MGRN1, SUN2, CHPF2, SLC4A2, REXO1, ZSWIM8, AP3D1, GRN, SERPINA1, MGAT4B, PXDC1, AGPAT3, PFKFB3, HTT, ITIH1, RNF19B, MGAT1, SLC2A2, ZC3H7B, ERF, BAG6, TFE3, GAK, UPF1,
DNAJB2, SEC61A1, KDM5C, SKI, NUCB1, ARHGEF10L, TNIP1, TMEM63B, CEBPB, HDLBP, CFB, MOGS, ISY1-RAB43, DNM2, PBX2, C2, TAOK2, PNPLA6, RXRA, ACADVL, ZNF865, USF2, SCAF1, SBNO2, STAT6,
OGFR, ERGIC1, ACSM5, SH3BP5L, PPARD, GNS, SLC22A1, CPB2, MAT1A, PCNX3, NCOR2, ATRN, GRAMD1A, TBC1D9B, TLN1, MAN2B1, ANXA11, MVP, ILRUN, CERS2, FCGRT, WDTC1, FBRS, DNAJC5, CIC,
PLXNB2, TRIM25, STK40, C3, CYP2C9, MAPK8IP3, TBC1D2B, PPP1R12C, C1RL, ITPK1, CHMP4B, ATXN7L3, TMEM127, NOP9, ACIN1, ZDHHC5, LRP10, CMTR1, BOK, MYO9B, CLCN7, FURIN, PRKACA, EPHX1, FOSL2,
SLC39A7, AKT1, CAPNS1, MINK1, PSAP, ARL8A, ARHGEF2, CLPTM1, TGOLN2, FLII, TNS3, TMBIM1, PPP6R2, PLEKHM2, GRINA, PIP5K1C, SEC16A, TJP2, TMEM259, ANKRD52, ACSL1, SLC12A4, WDR81, ABR, CAMTA2,
GNAI2, GNB2, ALDH4A1, INPPL1, RAPGEF1, BCL3, LRP1, RRBP1, NACC2, GLUD1, PTPN23, NFE2L1, C8A, INF2, INTS1, TICAM1, APH1A, RAB5C, TOM1, NAGLU, PICALM, SEPTIN9, LAMP1, MYH9, P4HB
